Relations of Homo sapiens NDUFC2 in MSigDB transcription factor motif sets, through Pathway Commons

NDUFC2 has its expression controlled by HNF1A; LEF1.